GO term: dicarboxylic acid transport
Species: Arabidopsis thaliana
Database: Gene Ontology annotations
Description: The directed movement of dicarboxylic acids into, out of or within a cell, or between cells, by means of some agent such as a transporter or pore.
Identifier: GO:0006835
Parent terms: is a carboxylic acid transport
Child terms with annotated genes: C4-dicarboxylate transport (16); alpha-ketoglutarate transport (2); folic acid transport (11); 5-formyltetrahydrofolate transport (1); L-glutamate import (9); methotrexate transport (1)
Aspect: biological process
Evidence codes: IDA direct assay

Genes annotated directly (1):
- AT5G19760 (Mitochondrial substrate carrier family protein): acts upstream of or within, IDA PMID:11978797

Further genes annotated to more specific terms (33):
- AT1G18420 (aluminum activated malate transporter family protein)
- BAT1
- ALMT1 (aluminum-activated malate transporter 1)
- AT5G25050 (Major facilitator superfamily protein)
- TDT (tonoplast dicarboxylate transporter)
- AT1G04570 (Major facilitator superfamily protein)
- DIC3 (dicarboxylate carrier 3)
- AAT1 (amino acid transporter 1)
- AT1G25480 (aluminum activated malate transporter family protein)
- AT1G68600 (aluminum activated malate transporter family protein)
- UMAMIT14 (nodulin MtN21 /EamA-like transporter family protein)
- AT2G33280 (Major facilitator superfamily protein)
- AT5G27830 (folate receptor family protein)
- AT5G25040 (Major facilitator superfamily protein)
- AT1G64890 (Major facilitator superfamily protein)
- mSFC1 (Mitochondrial substrate carrier family protein)
- CAT5 (cationic amino acid transporter 5)
- ALMT6 (aluminum activated malate transporter family protein)
- DIC2 (dicarboxylate carrier 2)
- DiT2.2 (dicarboxylate transporter 2.2)
- OPT2 (oligopeptide transporter 2)
- AT5G10820 (Major facilitator superfamily protein)
- AAP1 (amino acid permease 1)
- AT1G79710 (Major facilitator superfamily protein)
- DIT2.1 (dicarboxylate transport 2.1)
- AT3G01760 (Transmembrane amino acid transporter family protein)
- UMAMIT44 (nodulin MtN21 /EamA-like transporter family protein)
- AAP6 (amino acid permease 6)
- DiT1 (dicarboxylate transporter 1)
- ALMT9 (aluminum-activated malate transporter 9)
- AT5G54860 (Major facilitator superfamily protein)
- AT2G32040 (Major facilitator superfamily protein)
- UCP5 (uncoupling protein 5)
